# GIGYF1

Organism: Homo sapiens
Source: miEAA, NPInter mature

microRNAs (199):
hsa-miR-192-3p, hsa-miR-449b-3p, hsa-miR-550a-5p, hsa-miR-3155a, hsa-miR-4313, hsa-miR-494-3p, hsa-miR-1324, hsa-miR-452-3p, hsa-miR-224-3p, hsa-miR-302d-3p, hsa-miR-518d-3p, hsa-miR-519d-3p, hsa-miR-30a-3p, hsa-miR-140-3p, hsa-miR-30b-3p, hsa-miR-518c-3p, hsa-miR-1303, hsa-miR-4314, hsa-miR-548o-3p, hsa-miR-520a-3p, hsa-miR-1248, hsa-miR-4302, hsa-miR-1827, hsa-miR-429, hsa-miR-4307,
hsa-miR-939-5p, hsa-miR-181d-5p, hsa-miR-1913, hsa-miR-658, hsa-miR-223-3p, hsa-miR-31-3p, hsa-miR-24-2-5p, hsa-miR-761, hsa-miR-484, hsa-miR-4270, hsa-miR-520e-3p, hsa-miR-296-3p, hsa-miR-302b-3p, hsa-miR-708-3p, hsa-miR-580-3p, hsa-miR-3150a-3p, hsa-miR-17-3p, hsa-miR-3148, hsa-miR-221-3p, hsa-miR-302a-3p, hsa-miR-130b-3p, hsa-miR-33b-3p, hsa-miR-18b-3p, hsa-miR-664a-3p, hsa-miR-503-5p,
hsa-miR-92a-2-5p, hsa-miR-1255b-5p, hsa-miR-1262, hsa-miR-1915-3p, hsa-miR-765, hsa-miR-589-3p, hsa-miR-1909-3p, hsa-miR-637, hsa-miR-3127-5p, hsa-miR-548d-3p, hsa-miR-200a-3p, hsa-miR-200b-3p, hsa-miR-2110, hsa-miR-181c-3p, hsa-miR-647, hsa-miR-301b-3p, hsa-miR-650, hsa-miR-21-3p, hsa-miR-342-3p, hsa-miR-3130-3p, hsa-miR-1225-3p, hsa-miR-335-3p, hsa-miR-3123, hsa-miR-764, hsa-miR-548e-3p,
hsa-miR-508-3p, hsa-miR-132-3p, hsa-miR-579-3p, hsa-miR-615-3p, hsa-miR-4301, hsa-miR-511-5p, hsa-miR-520b-3p, hsa-miR-215-5p, hsa-miR-4262, hsa-miR-194-5p, hsa-miR-15b-3p, hsa-miR-204-3p, hsa-miR-19a-3p, hsa-miR-326, hsa-miR-3139, hsa-miR-149-3p, hsa-miR-4318, hsa-miR-1292-5p, hsa-miR-5195-3p, hsa-miR-181b-5p, hsa-miR-612, hsa-miR-412-3p, hsa-miR-106b-3p, hsa-miR-604, hsa-miR-141-3p,
hsa-miR-449a, hsa-miR-3175, hsa-miR-548q, hsa-miR-133a-3p, hsa-miR-302c-3p, hsa-miR-30e-3p, hsa-miR-186-3p, hsa-miR-520d-3p, hsa-miR-515-3p, hsa-miR-301a-3p, hsa-miR-4303, hsa-miR-15a-3p, hsa-miR-1908-5p, hsa-miR-214-3p, hsa-miR-16-2-3p, hsa-miR-34a-3p, hsa-miR-424-3p, hsa-miR-526b-3p, hsa-miR-3173-3p, hsa-miR-3154, hsa-miR-3179, hsa-miR-200c-3p, hsa-miR-20b-3p, hsa-miR-539-5p, hsa-miR-133b,
hsa-miR-4286, hsa-miR-496, hsa-miR-4298, hsa-miR-609, hsa-miR-518a-3p, hsa-miR-519e-3p, hsa-miR-500a-3p, hsa-miR-6838-5p, hsa-miR-4295, hsa-miR-30c-2-3p, hsa-miR-378c, hsa-miR-3190-5p, hsa-miR-518b, hsa-miR-361-3p, hsa-miR-30c-1-3p, hsa-miR-622, hsa-miR-33a-3p, hsa-miR-548a-3p, hsa-miR-4735-3p, hsa-miR-940, hsa-miR-3202, hsa-miR-663a, hsa-miR-329-3p, hsa-miR-1178-3p, hsa-miR-188-3p,
hsa-miR-298, hsa-miR-362-3p, hsa-miR-2113, hsa-miR-4282, hsa-miR-137-3p, hsa-miR-212-3p, hsa-miR-18a-3p, hsa-miR-302e, hsa-miR-181a-3p, hsa-miR-1323, hsa-miR-663b, hsa-miR-324-3p, hsa-miR-497-3p, hsa-miR-195-3p, hsa-miR-454-3p, hsa-miR-4283, hsa-miR-3144-3p, hsa-miR-1321, hsa-miR-3153, hsa-miR-877-3p, hsa-miR-520c-3p, hsa-miR-513a-3p, hsa-miR-3151-5p, hsa-miR-516b-3p, hsa-miR-145-3p,
hsa-miR-130a-3p, hsa-miR-30d-3p, hsa-miR-373-3p, hsa-miR-9-3p, hsa-miR-548g-3p, hsa-miR-518f-3p, hsa-miR-670-3p, hsa-miR-548f-3p, hsa-miR-20a-3p, hsa-miR-106a-3p, hsa-miR-129-2-3p, hsa-miR-34c-3p, hsa-miR-372-3p, hsa-miR-338-3p, hsa-miR-548c-3p, hsa-miR-28-3p, hsa-miR-1255a, hsa-miR-19b-1-5p, hsa-miR-4268, hsa-miR-93-3p, hsa-miR-193b-3p, hsa-miR-1914-3p, hsa-miR-2116-3p, hsa-miR-16-1-3p
